Organism: Homo sapiens
Source: Harmonizome dataset GeneRIF Biological Term Annotations
Set type: biological term
Association: gene-biological term associations from literature-supported statements describing functions of genes
Measurement: association by literature curation

Genes (13):
ABCB1 ACTN1 CCL22 CCR4 DCK DGUOK FAS GSDME IL15 PRKAR2B RAC1 S1PR1 TIAM1

Gene set: cem
